17q12 microdeletion syndrome ORPHA:261265
Homo sapiens, Enrichr library Orphanet Augmented 2021

Set type: genes associated with a disease
Resource: http://www.orphadata.org/

Genes (102):
- TOX3 (TOX high mobility group box family member 3)
- MYO5B (myosin VB)
- KRT18 (keratin 18)
- WDR72 (WD repeat domain 72)
- PDX1 (pancreatic and duodenal homeobox 1)
- ONECUT2 (one cut homeobox 2)
- SEZ6L2 (seizure related 6 homolog like 2)
- TTLL6 (tubulin tyrosine ligase like 6)
- IGSF3 (immunoglobulin superfamily member 3)
- FZD5 (frizzled class receptor 5)
- HOXB8 (homeobox B8)
- SOWAHB (sosondowah ankyrin repeat domain family member B)
- HNF1A (HNF1 homeobox A)
- GPRC5C (G protein-coupled receptor class C group 5 member C)
- CLDN2 (claudin 2)
- TOM1L1 (target of myb1 like 1 membrane trafficking protein)
- ATP1B1 (ATPase Na+/K+ transporting subunit beta 1)
- GOLT1A (golgi transport 1A)
- OR7E14P (olfactory receptor family 7 subfamily E member 14 pseudogene)
- MAL2 (mal, T cell differentiation protein 2)
- BAIAP2L1 (BAR/IMD domain containing adaptor protein 2 like 1)
- USH1C (USH1 protein network component harmonin)
- PTPRF (protein tyrosine phosphatase receptor type F)
- DCDC2 (doublecortin domain containing 2)
- OGDHL (oxoglutarate dehydrogenase L)
- HNF4G (hepatocyte nuclear factor 4 gamma)
- DNAJC22 (DnaJ heat shock protein family (Hsp40) member C22)
- SOX9 (SRY-box transcription factor 9)
- SHH (sonic hedgehog signaling molecule)
- FGB (fibrinogen beta chain)
- MNX1 (motor neuron and pancreas homeobox 1)
- TINAG (tubulointerstitial nephritis antigen)
- CDH16 (cadherin 16)
- DUSP9 (dual specificity phosphatase 9)
- KIF12 (kinesin family member 12)
- FOXA2 (forkhead box A2)
- CAMSAP3 (calmodulin regulated spectrin associated protein family member 3)
- ARSL (arylsulfatase L)
- USP43 (ubiquitin specific peptidase 43)
- MAP3K9 (mitogen-activated protein kinase kinase kinase 9)
- GRB7 (growth factor receptor bound protein 7)
- RAB17 (RAB17, member RAS oncogene family)
- GAL3ST1 (galactose-3-O-sulfotransferase 1)
- ARHGEF16 (Rho guanine nucleotide exchange factor 16)
- FLRT3 (fibronectin leucine rich transmembrane protein 3)
- PCGF2 (polycomb group ring finger 2)
- CDX2 (caudal type homeobox 2)
- ZIC2 (Zic family zinc finger 2)
- TSPAN12 (tetraspanin 12)
- SLC44A3 (solute carrier family 44 member 3)
- NR1H4 (nuclear receptor subfamily 1 group H member 4)
- KAAG1 (kidney associated DCDC2 antisense RNA 1)
- GPRIN2 (G protein regulated inducer of neurite outgrowth 2)
- SYT13 (synaptotagmin 13)
- CHDH (choline dehydrogenase)
- RNF2P1 (ring finger protein 2 pseudogene 1)
- CGN (cingulin)
- ARL14 (ARF like GTPase 14)
- C2orf72 (chromosome 2 open reading frame 72)
- FOXA1 (forkhead box A1)
- PLEKHA7 (pleckstrin homology domain containing A7)
- FOXA3 (forkhead box A3)
- KRT8 (keratin 8)
- WWC1 (WW and C2 domain containing 1)
- MYRF (myelin regulatory factor)
- LHX1 (LIM homeobox 1)
- NEDD4L (NEDD4 like E3 ubiquitin protein ligase)
- ELF3 (E74 like ETS transcription factor 3)
- HNF1B (HNF1 homeobox B)
- PAX2 (paired box 2)
- DSG2 (desmoglein 2)
- EPCAM (epithelial cell adhesion molecule)
- ENTPD8 (ectonucleoside triphosphate diphosphohydrolase 8)
- RHPN2 (rhophilin Rho GTPase binding protein 2)
- AMBP (alpha-1-microglobulin/bikunin precursor)
- FGFR4 (fibroblast growth factor receptor 4)
- CLDN3 (claudin 3)
- MUC3A (mucin 3A, cell surface associated)
- HOXB9 (homeobox B9)
- SDC1 (syndecan 1)
- BCO1 (beta-carotene oxygenase 1)
- HNF4A (hepatocyte nuclear factor 4 alpha)
- MUC13 (mucin 13, cell surface associated)
- EPB41L4B (erythrocyte membrane protein band 4.1 like 4B)
- UGT2B7 (UDP glucuronosyltransferase family 2 member B7)
- CXADR (CXADR cell adhesion molecule)
- DDC (dopa decarboxylase)
- MSI1 (musashi RNA binding protein 1)
- SHROOM3 (shroom family member 3)
- KLHDC7A (kelch domain containing 7A)
- RIPK4 (receptor interacting serine/threonine kinase 4)
- FGF19 (fibroblast growth factor 19)
- INAVA (innate immunity activator)
- MISP (mitotic spindle positioning)
- EFNA2 (ephrin A2)
- PLS1 (plastin 1)
- OCLN (occludin)
- SP5 (Sp5 transcription factor)
- PALM3 (paralemmin 3)
- SHANK2 (SH3 and multiple ankyrin repeat domains 2)
- GPR39 (G protein-coupled receptor 39)
- CHMP4C (charged multivesicular body protein 4C)
